# RNA polymerase III core binding

Organism: Candida albicans SC5314
Source: Gene Ontology annotations
Aspect: molecular function
Evidence codes: IBA biological aspect of ancestor

Binding to an RNA polymerase III core enzyme, a multisubunit eukaryotic nuclear RNA polymerase typically composed of seventeen subunits.

Genes annotated directly (1):
- MAF1 (RNA polymerase III-inhibiting protein): enables, IBA

Identifier: GO:0000994
Parent terms: is a RNA polymerase core enzyme binding
